neonatal respiratory failure
Drosophila melanogaster, Alliance of Genome Resources disease annotations

A respiratory failure that is characterized by inadequate gas exchange by the respiratory system in neonates.

Identifier: DOID:11161
Synonyms: respiratory failure of newborn
Parent terms: is a respiratory failure
Child terms with annotated genes: developmental and epileptic encephalopathy 71 (1)
Evidence codes: IEA electronic annotation

Associated genes (6):
- Abca3 (ATP binding cassette subfamily A member 3): implicated via orthology, IEA based on ABCA3 (Hsa)
- CG31213 (uncharacterized protein): implicated via orthology, IEA based on ABCA3 (Hsa)
- CG42816 (uncharacterized protein): implicated via orthology, IEA based on ABCA3 (Hsa)
- CG5521 (uncharacterized protein): implicated via orthology, IEA based on RALGAPA1 (Hsa)
- CG6052 (uncharacterized protein): implicated via orthology, IEA based on ABCA3 (Hsa)
- CG8908 (uncharacterized protein): implicated via orthology, IEA based on ABCA3 (Hsa)

Further genes annotated to more specific terms (1):
- GLS (Glutaminase)
